Organism: Homo sapiens
Source: miEAA, miRTarBase mature

microRNAs (58):
hsa-miR-4692, hsa-miR-4514, hsa-miR-1972, hsa-miR-4673, hsa-miR-6728-5p, hsa-miR-1228-3p, hsa-miR-1207-5p, hsa-miR-6808-5p, hsa-miR-129-5p, hsa-miR-1304-5p, hsa-miR-887-5p, hsa-miR-3681-3p, hsa-miR-4266, hsa-miR-4726-5p, hsa-miR-6893-5p, hsa-miR-4763-3p, hsa-miR-5582-5p, hsa-miR-6715b-5p, hsa-miR-6812-3p, hsa-miR-5187-5p, hsa-miR-651-5p, hsa-miR-6513-5p, hsa-miR-128-3p, hsa-miR-6773-3p, hsa-miR-4779,
hsa-miR-3122, hsa-miR-4645-5p, hsa-miR-4284, hsa-miR-4269, hsa-miR-769-3p, hsa-miR-450b-3p, hsa-miR-4695-5p, hsa-miR-4640-5p, hsa-miR-6765-5p, hsa-miR-940, hsa-miR-1264, hsa-miR-1182, hsa-miR-627-3p, hsa-miR-8055, hsa-miR-5584-5p, hsa-miR-3913-5p, hsa-miR-216a-3p, hsa-miR-5693, hsa-miR-342-3p, hsa-miR-5089-5p, hsa-miR-6895-5p, hsa-miR-3691-3p, hsa-miR-6873-5p, hsa-miR-4755-3p, hsa-miR-607,
hsa-miR-1305, hsa-miR-1827, hsa-miR-3671, hsa-miR-7977, hsa-miR-450a-1-3p, hsa-miR-215-3p, hsa-miR-383-3p, hsa-miR-24-3p

microRNA set: DARS
